# trophectodermal cell differentiation (GO:0001829)

Organism: Mus musculus
Source: miEAA, GO Annotations indirect mature

microRNAs (47):
mmu-miR-466f-3p, mmu-miR-139-5p, mmu-miR-1298-5p, mmu-miR-3089-5p, mmu-miR-19b-3p, mmu-miR-200b-3p, mmu-miR-7a-5p, mmu-miR-129-5p, mmu-miR-133a-3p, mmu-miR-759, mmu-miR-410-3p, mmu-miR-125b-1-3p, mmu-miR-150-5p, mmu-miR-1897-5p, mmu-miR-129-2-3p, mmu-miR-29b-3p, mmu-miR-665-3p, mmu-miR-669m-3p, mmu-miR-145b, mmu-miR-466n-3p, mmu-miR-664-3p, mmu-miR-24-3p, mmu-miR-3085-3p, mmu-miR-29a-3p, mmu-miR-3064-5p,
mmu-miR-200c-3p, mmu-miR-21a-5p, mmu-miR-5135, mmu-miR-375-3p, mmu-miR-1a-3p, mmu-miR-301b-3p, mmu-miR-1896, mmu-miR-129-1-3p, mmu-miR-470-5p, mmu-miR-15a-5p, mmu-miR-124-3p, mmu-miR-467f, mmu-miR-344d-3p, mmu-miR-1195, mmu-miR-186-5p, mmu-miR-804, mmu-miR-124-5p, mmu-miR-134-5p, mmu-miR-709, mmu-miR-344e-3p, mmu-miR-3082-5p, mmu-miR-138-5p
